Organism: Homo sapiens
Source: Orphanet rare diseases and associated genes

Associated genes (1):
- GPT2 (glutamic--pyruvic transaminase 2): disease-causing germline mutation(s), PMID:25758935 PMID:27601654

Disease: Postnatal microcephaly-infantile hypotonia-spastic diplegia-dysarthria-intellectual disability syndrome
A rare genetic neurological disorder characterized by postnatal microcephaly, hypotonia during infancy followed in most cases by progressive spasticity mainly affecting the lower limbs, and spastic diplegia or paraplegia, intellectual disability, delayed or absent speech, and dysarthria. Seizures and mildly dysmorphic features have been described in some patients.
Identifier: ORPHA:477673
Parent terms: is a Autosomal recessive complex spastic paraplegia; is a Rare syndromic intellectual disability without multiple congenital anomalies/dysmorphic syndrome
